Organism: Mus musculus
Source: Enrichr library MGI Mammalian Phenotype 2017
Set type: genes associated with a phenotype

Genes (30):
- Alkbh1 (alkB homolog 1, histone H2A dioxygenase)
- Arid5b (AT-rich interaction domain 5B)
- Baz1b (bromodomain adjacent to zinc finger domain, 1B)
- Bmp4 (bone morphogenetic protein 4)
- Bmp5 (bone morphogenetic protein 5)
- Brd4 (bromodomain containing 4)
- Chst11 (carbohydrate sulfotransferase 11)
- Col2a1 (collagen, type II, alpha 1)
- Crebbp (CREB binding protein)
- Dlx5 (distal-less homeobox 5)
- Dnmt3b (DNA methyltransferase 3B)
- Fgf9 (fibroblast growth factor 9)
- Fgfr3 (fibroblast growth factor receptor 3)
- Mir140 (microRNA 140)
- Nkd1 (naked cuticle 1)
- Phex (phosphate regulating endopeptidase homolog, X-linked)
- Prdm16 (PR domain containing 16)
- Prickle1 (prickle planar cell polarity protein 1)
- Prkra (protein kinase, interferon inducible double stranded RNA dependent activator)
- Psip1 (PC4 and SFRS1 interacting protein 1)
- Rai1 (retinoic acid induced 1)
- Ror2 (receptor tyrosine kinase-like orphan receptor 2)
- Ryk (receptor-like tyrosine kinase)
- Schip1 (schwannomin interacting protein 1)
- Sh3pxd2b (SH3 and PX domains 2B)
- Tgif1 (TGFB-induced factor homeobox 1)
- THUMPD3-AS1
- Tiparp (TCDD-inducible poly(ADP-ribose) polymerase)
- Tmco1 (transmembrane and coiled-coil domains 1)
- Wwp2 (WW domain containing E3 ubiquitin protein ligase 2)

Gene list: MP:0004471 short nasal bone
